# SLC8A1

Organism: Homo sapiens
Source: Harmonizome dataset Pathway Commons Protein-Protein Interactions
Set type: interacting protein
Association: protein-protein associations from low-throughput or high-throughput protein-protein interaction data
Measurement: association by data aggregation

solute carrier family 8 (sodium/calcium exchanger), member 1. In cardiac myocytes, Ca(2+) concentrations alternate between high levels during contraction and low levels during relaxation. The increase in Ca(2+) concentration during contraction is primarily due to release of Ca(2+) from intracellular stores. However, some Ca(2+) also enters the cell through the sarcolemma (plasma membrane). During relaxation, Ca(2+) is sequestered within the intracellular stores. To prevent overloading of intracellular stores, the Ca(2+) that entered across the sarcolemma must be extruded from the cell. The Na(+)-Ca(2+) exchanger is the primary mechanism by which the Ca(2+) is extruded from the cell during relaxation. In the heart, the exchanger may play a key role in digitalis action. The exchanger is the dominant mechanism in returning the cardiac myocyte to its resting state following excitation.[supplied by OMIM, Apr 2004] (NCBI Entrez Gene Database, 6546)

Genes (36):
ACTN2, AKAP9, ANK2, APCS, CAMK2A, CAMK2B, CAMK2D, CAMK2G, CASR, CAV3, DLG4, F10, F13A1, F8, F9, FCN1, FCN2, FCN3, GRIN1, GRIN2A, GRIN2B, GRIN2C, GRIN2D, MASP1, MASP2,
MBL2, NEFL, PPP3CB, SCHIP1, SPARC, SPTAN1, SPTB, TRPC3, YWHAB, YWHAE, YWHAQ

Link: http://www.ncbi.nlm.nih.gov/gene/6546
